# Suntan

Organism: Homo sapiens
Source: Harmonizome dataset dbGAP Gene-Trait Associations
Set type: trait
Association: gene-trait associations curated from genetic association studies
Measurement: genetic association by data aggregation from genome-wide association and other genetic association studies

An induced skin pigment ( MELANIN) darkening after exposure to SUNLIGHT or ULTRAVIOLET RAYS. The degree of tanning depends on the intensity and duration of UV exposure, and genetic factors. (Experimental Factor Ontology, EFO_0004279)

Genes (7):
MC1R, TYR, SLC45A2, DBNDD1, GRM5, PRDM15, PPARGC1B
